Skin cancer non melanoma childhood
Homo sapiens, Enrichr library Rare Diseases AutoRIF Gene Lists

Set type: genes associated with a disease
Resource: https://amp.pharm.mssm.edu/geneshot/

Genes (58):
- DCN (decorin)
- DOLK (dolichol kinase)
- HGF (hepatocyte growth factor)
- EGFR (epidermal growth factor receptor)
- GSTM1 (glutathione S-transferase mu 1)
- MKI67 (marker of proliferation Ki-67)
- PTEN (phosphatase and tensin homolog)
- MALL (mal, T cell differentiation protein like)
- KIT (KIT proto-oncogene, receptor tyrosine kinase)
- EDNRB (endothelin receptor type B)
- TYR (tyrosinase)
- GSTT1 (glutathione S-transferase theta 1)
- TOX (thymocyte selection associated high mobility group box)
- VDR (vitamin D receptor)
- GEM (GTP binding protein overexpressed in skeletal muscle)
- TYRP1 (tyrosinase related protein 1)
- MYO7A (myosin VIIA)
- CDKN2A (cyclin dependent kinase inhibitor 2A)
- INA (internexin neuronal intermediate filament protein alpha)
- GALT (galactose-1-phosphate uridylyltransferase)
- LAT (linker for activation of T cells)
- CHIA (chitinase acidic)
- NRAS (NRAS proto-oncogene, GTPase)
- CCR2 (C-C motif chemokine receptor 2)
- POR (cytochrome p450 oxidoreductase)
- TMC6 (transmembrane channel like 6)
- LYN (LYN proto-oncogene, Src family tyrosine kinase)
- MYO5A (myosin VA)
- SMS (spermine synthase)
- CCS (copper chaperone for superoxide dismutase)
- PTGS2 (prostaglandin-endoperoxide synthase 2)
- ATRN (attractin)
- MITF (melanocyte inducing transcription factor)
- MGRN1 (mahogunin ring finger 1)
- ITCH (itchy E3 ubiquitin protein ligase)
- MLANA (melan-A)
- MC1R (melanocortin 1 receptor)
- BRAF (B-Raf proto-oncogene, serine/threonine kinase)
- XPA (XPA, DNA damage recognition and repair factor)
- XPC (XPC complex subunit, DNA damage recognition and repair factor)
- IL10 (interleukin 10)
- TERT (telomerase reverse transcriptase)
- IGF2 (insulin like growth factor 2)
- SOX10 (SRY-box transcription factor 10)
- SLN (sarcolipin)
- TP53 (tumor protein p53)
- SLC45A2 (solute carrier family 45 member 2)
- CDK4 (cyclin dependent kinase 4)
- CPO (carboxypeptidase O)
- CCR10 (C-C motif chemokine receptor 10)
- HMGB1 (high mobility group box 1)
- RHO (rhodopsin)
- TMC8 (transmembrane channel like 8)
- NUCLEOLIN (nucleolin multifunctional protein)
- PAX3 (paired box 3)
- CCL27 (C-C motif chemokine ligand 27)
- OCA2 (OCA2 melanosomal transmembrane protein)
- CDKN1C (cyclin dependent kinase inhibitor 1C)
